Organism: Mus musculus
Source: Enrichr library Allen Brain Atlas
Set type: genes expressed above or below the brain average in a brain structure
Resource: http://www.brain-map.org/

Up-regulated or higher (301):
Epha8, Stk39, Kntc1, Nenf, Cd83, Ankrd24, Nova1, Kcnh8, Cbln4, Drd2, Popdc1, Taar5, Clgn, Foxa1, Sdc2, Lipa, Tsfm, Rassf4, Rfx7, Slc12a2, Gch1, Aspa, Pnliprp1, Prss21, Or52i2,
Grp, Iscu, Ces5a, ZNF334, Antxr1, Adss1, Qdpr, Endod1, Upk3a, Mobp, Trim8, Ptger3, Ccdc116, Slc39a14, Hdx, Acadl, Bbx, Zbtb6, Adgrv1, Rln3, Carmil3, Otoa, Mrpl19, Rassf6, Or5a1,
Pptc7, Pawr, Dusp22, En1, Ddc, Slc6a16, TMEM110-MUSTN1, Ppp1r3a, Poc1b, Arhgap29, Cldn11, Gatm, Pglyrp1, Eif3l, Tacr3, Gjc3, Map4k2, Pign, Lancl3, Slc18a2, Eml2, UGT1A4, HIST2H2BF, LOC100506944, Adipor2,
Cygb, Hcn2, Fam8a1, Twist2, Ltbp3, Cdh22, Camsap1, Map2k6, Adamts10, Nap1l4, Ippk, Rasl11a, Grm6, Pdcd1, Ppp3r2, Pkp4, Col11a1, Elavl2, Phactr2, Spin4, Ticam1, Tcerg1, Plcl1, Crebzf, C8ORF76,
Gucy2c, Orai1, Surf6, Ifit1, Glra3, Pabpc4l, Nsun4, C14ORF39, Asf1b, Efhd1, Tmem45b, Ddx4, Chrnb3, Htr2b, Ntn3, Vwce, Cdhr2, Ptprm, Osbpl9, Tm4sf20, Bend6, Tcf7l2, Chst3, Plp1, Gbp6,
Fchsd1, Ppie, Btbd16, Ugt1a1, Lox, Mrgprd, Arhgef10, Il9r, Il33, Or51b6, Esrrb, Tigd2, Npas1, Mex3c, Airim, Rgr, Hacd4, Plekhh1, Ghsr, Il1rl1, Pgrmc2, Pard6a, Gpr82, Ttll10, CYP2F1,
Ucn, Tdp1, Pcdh11x, Pbx3, Tnfrsf13c, Naa50, Cachd1, Dnpep, Micos10, Fam161a, Rnaseh2b, Timp4, Rchy1, Thada, Nell1, Fndc5, Stard9, Sfn, Otop3, Chrna4, Mboat1, Foxa2, Slc17a6, Smarca4, Slc13a1,
Zfp580, Plb1, Zfp667, Slc6a11, Mmgt1, Grin2d, Hmx3, Nudcd2, Ang, Lyzl4, SERPINB4, Bcas1, Zyg11a, Itgae, Slfnl1, Apeh, Dnai7, Crybb2, Sema3f, Cavin4, Slc6a3, Sema5b, Recql, Iqcj, Awat2,
Ptpn11, Ctxn2, Hcrtr2, Kifc3, Capn13, Slc4a9, Pax5, Tspan11, Agxt2, Slc39a13, Gjd3, Th, Mrps27, Nlrp12, Mrgprf, Cryab, Exosc10, Klhl1, Postn, TAS2R41, Vash2, Ugt2a2, Bbs4, Pole, Ankrd34b,
C1ql2, Septin4, Neurl3, Ntsr1, Slitrk6, Pdcl3, Alg9, Mog, Ppm1n, Ntn1, Dgkq, Bnip2, Wwp2, Csrp1, Tmem79, Gyg1, Amtn, Opalin, Rccd1, Exd1, Invs, Letm2, Lss, Srfbp1, Kcnj2,
Ctbs, Dscc1, Stard10, Sntg2, Ret, Zfp14, Bcat1, Nat8b-ps, Grin3a, Vwde, Phex, Rab11a, Irf6, ZNF502, Sv2c, Unc5b, Acmsd, Lix1, Slc13a2, Slc25a41, C17ORF98, Hsdl1, Lrrc24, Cyp17a1, Pnoc,
Clptm1l, Teddm1a, Pxmp2, Vmo1, Dlec1, Shd, Apoc4, Tspan2, Blvra, Cd69, Nrip2, Slc17a8, Parp16, Xrcc3, Rhbdl2, Or4k5, Slc10a4, Spats1, Ebf3, Tgfbr1, Pla2g4a, Fam169a, Acss2, Rnf13, Myo1f,
Pigl

Down-regulated or lower (300):
Aadacl4, Abhd2, Acap3, Acer1, Actn4, Adamts20, Adgrg3, ADH1C, Akap14, Akap3, AMELY, Apex2, Ar, Arid5a, Aste1, Atp10a, B3galt1, Bag4, Bahcc1, Baiap2l2, Baz1a, Bbs10, Bcl2a1a, Bcl9l, Bcorl1,
Bnipl, Bola1, Brms1, Brpf3, Btbd3, Btla, C11ORF85, C19ORF67, C19ORF81, C1ORF146, C1ORF162, C2ORF49, C2ORF80, C2ORF81, C9ORF116, Ca5b, Calhm6, Capza3, Cpb2, Ca3, Catsper1, Cbl, Ccdc28b, Ccdc34, Ccdc60,
Ccnb2, Cct6b, Cd163, Cd209a, Cd300lb, Cdc42ep4, Cdc73, Cdrt4, Cetn2, Cflar, Clcnka, Clec4n, Cnot4, Cnot8, Col20a1, Cox18, Cplx3, Cpne2, Crhr2, Ctdspl, Cxcr1, Cyb561d1, Cyb5rl, Cpn1, Dars2,
Dbx2, Dcaf15, Ddn, Ddx3y, Hrh2, Dhx33, Dhx40, Drc5, Dsg2, Dusp18, Eef2kmt, Efna2, Ephx1, Eps8l1, Ern1, Esr2, Exoc3l2, Fabp4, Fgf6, Fosl2, Foxd1, Foxi3, Foxl1, Foxs1, Furin,
G2e3, Gabra2, Gadd45g, Galnt4, Galnt7, Gata6, Gcc2, Ggps1, Gkn1, Glod5, Gm2a, Gng5, Golga7b, Gpa33, Gpr55, Gtf3c4, H1f2, Hand1, Has1, Hat1, Hbp1, HIST1H2BI, Hivep3, Hmbs, Hmgcl,
Hook1, Hoxb2, Hoxd4, Hrh1, Htr3a, Ifi204, Ift27, Il21r, Il6, Irf5, Islr2, Itga8, Itgax, Iyd, Jund, Kcnip2, Kcnk10, KIAA0101, Kif11, Kng1, Kpna7, Krt20, Krt31, Larp1, Layn,
Lhx6, Limd1, Lipc, LOC646862, Lrrc36, Lrrc58, Ly96, Lysmd4, Map3k5, Marchf9, Mbd3l1, Mcm6, Mier2, Mindy4, Mixl1, Mnt, Morn3, Morn5, Mpig6b, Mrc2, Mtmr1, Mucl3, Myorg, Nab2, Nagk,
Ndp, Nemp2, Nol4, Npepl1, Nppc, Npr1, Npvf, Nr2e1, Nsd1, Nt5dc2, Odad3, Or51a7, OR5J2, Pabir2, Pak2, Pcdhga1, Pcdhgb2, Pcdhgb4, Pcdhgb7, Pcif1, Pdcd5, Pde6h, Pds5b, Per1, Pggt1b,
Phf21b, Pik3c2g, Pla2g2f, Pnlip, Pnrc2, Polq, Polr2e, Polr2g, Ppil6, Prdx6, Prelid2, Prf1, Prg2, Prpf3, Prss22, Psmd8, Ptpn1, Pth, Pus3, R3hdml, Rabgap1l, Rag1, Rbp1, Rc3h1, Rfc5,
Rims4, Rnf133, Rnf138, Rnf20, Rnf41, Rptn, Rrm2, Rspo2, Rtl3, Rtl4, Runx3, S100a6, Satb2, Sdr16c5, Sec31b, Seh1l, Sema3a, Serinc2, Sf3b1, Slc30a4, Nat2, Slc3a2, Slc7a8, Slco4c1, Slpi,
Smad3, Smo, Snx8, Sp110, Sp7, Spag6, Srsf11, Srsf7, Stx11, Tac2, Tap1, Tbpl2, Tbx15, Tctn2, Tlx2, Tm2d2, Tmco5a, Tmem167b, Tmem215, Tmem88, Tmprss7, Tnfsf8, Tnik, Tns4, Tomm40,
Tor3a, Tpsg1, Trhde, Trib1, Trim24, Triobp, Ttc24, Ttc29, Ttll6, Ube2g2, Ubxn6, Uhrf2, Usp46, Usp53, Wls, Wt1, Wwc2, Zbtb24, Zbtb46, Zfp277, Zfp319, Zfyve21, Zic1, ZNF189, ZNF362

Set: basal reticular formation of p1
